Compound: PD166285
Species: Homo sapiens
Database: DSigDB
Evidence: PubChem bioassay activity

Targets (1):
- YES1 (YES proto-oncogene 1, Src family tyrosine kinase): Potency 9.72e-06 uM; Potency 0.0004 uM
